# GO0033270 paranode region of axon

Organism: Homo sapiens
Source: miEAA, miRWalk GO mature

microRNAs (7):
- hsa-let-7b-5p
- hsa-miR-1-3p
- hsa-miR-10a-5p
- hsa-miR-132-3p
- hsa-miR-223-3p
- hsa-miR-877-3p
- hsa-miR-92a-3p
